rno04722 Neurotrophin signaling pathway
Rattus norvegicus, miEAA, miRWalk Pathways mature

microRNAs (19):
- rno-let-7d-5p
- rno-miR-1-3p
- rno-miR-124-3p
- rno-miR-134-5p
- rno-miR-144-3p
- rno-miR-15b-5p
- rno-miR-16-5p
- rno-miR-21-5p
- rno-miR-24-3p
- rno-miR-290
- rno-miR-30a-5p
- rno-miR-30b-5p
- rno-miR-30c-5p
- rno-miR-30d-5p
- rno-miR-30e-5p
- rno-miR-375-3p
- rno-miR-376b-5p
- rno-miR-384-5p
- rno-miR-494-3p
